nickel
Homo sapiens, Harmonizome dataset GeneRIF Biological Term Annotations

Set type: biological term
Association: gene-biological term associations from literature-supported statements describing functions of genes
Measurement: association by literature curation

Genes (44):
AKT1, ALKBH2, APEX1, AQP3, ATP13A2, CACNA1E, CACNA1H, CDKN2A, CDKN2B, CLDN1, CREB1, CXCL8, EGLN2, FBN1, FLG, GSTT1, HAMP, HIF1A, HTN3, IFNG, IKBKB, IRF1, KDM3A, MAP3K1, MAPK14,
MGMT, MT2A, MTHFR, NFE2L2, NFKB1, NTN4, PELI1, PIK3C2A, POU5F1, PPFIA4, PRDX2, PRL, PTGS2, RELA, SERPINE1, SLC39A4, TGFB1, TRA, TRB
